# Braddock-Carey Syndrome 2

Organism: Rattus norvegicus
Source: Rat Genome Database disease ontology annotations
Evidence codes: ISO sequence orthology

Characterized by congenital thrombocytopenia, microcephaly, and facial dysmorphisms including Pierre-Robin sequence. Caused by homozygous mutation in the KIF15 gene on chromosome 3p21.

Genes annotated directly (1):
- Kif15 (kinesin family member 15): ISO from OMIM; ISO from ClinVar PMID:25741868

Identifier: DOID:9000152
Synonyms: BRDCS2
Parent terms: is a Braddock Carey Syndrome
